cisapride
Homo sapiens, DSigDB

Evidence: PubChem bioassay activity

Targets (7):
- DRD3 (dopamine receptor D3)
- CYP2D6 (cytochrome P450 family 2 subfamily D member 6 (gene/pseudogene)): Potency 0.2512 uM
- PREPL (prolyl endopeptidase like)
- LYPLA2 (lysophospholipase 2)
- ABCB1 (ATP binding cassette subfamily B member 1)
- UBE2N (ubiquitin conjugating enzyme E2 N)
- HTR4 (5-hydroxytryptamine receptor 4)
